Organism: Homo sapiens
Source: Enrichr library PFOCR Pathways 2023
Set type: genes read from a pathway figure of a published paper
Resource: https://pfocr.wikipathways.org/

Genes (24):
FHL2, SIRPB1A, SIRPB1B, NLK, STAT2, MITF, TGFA, TAB2, SYK, FOS, CYLD, TAB1, TEK, FRY, GRB2, SIRPB1, STAT1, BTK, SRC, NFATC1, SIRPB1C, TREM2, IRF9, CTSK

Set: PMC8023278 F11
Study: PMC8023278
